Gene set: COPS4
Species: Homo sapiens
Database: Enrichr library Enrichr Submissions TF-Gene Coocurrence
Set type: genes that most often occur with a transcription factor in gene lists submitted by users
Resource: http://amp.pharm.mssm.edu/Enrichr

Genes (299):
ACTR10, EIF3M, RPL8, ANXA2, TCP1, DDR2, ARPC3, EIF3L, HSPA4, CCT2, GOT1, CTDSP2, FKBP3, HAT1, TRAF3, ELOC, PSMB1, ARPC2, HSP90B1, SNX2, NCOA3, LRIG1, RPL10A, KPNA2, PRDX3,
PABPC1, YWHAH, EIF5, MRPL41, SAE1, NPM1, RPL5, RPS2, DNPEP, FANCA, RPA1, EIF4G2, PSMD11, PCNA, DNAJA1, HSPD1, NDUFA9, ATP5F1A, PSMA3, G3BP2, RPS11, CLTC, HSPA8, PSMC4, EIF3H,
DPM1, MYL6, CBX3, ATP5PD, PSMB6, MDH1, DDX5, USP14, HSP90AB1, PSMC3, PARK7, SET, RPL23, BANF1, PDHB, EEF1G, IARS1, CCT8, DAD1, HNRNPC, SLC25A5, FARSB, EIF4E, PRPF19, OLA1,
NME1, PHB2, ATP6V1B2, CCT3, DLD, COXFA4, YWHAQ, PSMB4, VAPA, RTN4, YBX1, SNRPD2, DDOST, PSMD7, PSMC6, PCBP1, NACA, BZW2, PSMA2, VDAC1, RPS24, SOD1, FKBP4, IPO5, CACYBP,
GDI2, EEF1A1, PGAM1, ENO1, HSP90AA1, RAN, PRMT1, RPL4, CCT7, RPL6, DDX1, RPS9, SUB1, EIF3G, PTGES3, C1QBP, CAPZA2, HNRNPA2B1, MCM6, ATP6V1A, DHX15, PSMA5, SRSF2, HMGB2, RPL7,
PSMC1, MRPS7, RPLP0, PSMA1, RPL14, SF3B5, EIF4A1, POLR2B, HSPE1, IMPDH2, EIF2S2, COPB2, SKP1, COPB1, RPL18, ATP5PB, APEX1, DDB1, UQCRC2, H2AZ1, RACK1, POLR1B, PGK1, MIF, HSPA9,
ATP6V1D, PPA1, PSMB5, SNU13, PPP2CA, LDHB, PSMC2, ACTB, COPS2, RPL24, SRP9, RPL35, EIF5A, CNBP, EIF3E, RPS21, EEF1B2, PSMD1, NDUFB5, NUDC, PSMA7, PSMA6, UBE2N, TUBB4B, PSMD6,
PSMB3, ETF1, CCT5, DSTN, SNRPD1, PRDX6, YWHAE, ABCE1, PSMC5, EEF1D, PAICS, YWHAZ, NAP1L1, COPS6, ILF2, HNRNPU, TPI1, RPS3, SRSF7, PITRM1, COPS8, PSMD12, LDHA, CCT6A, TUBB,
PSMD8, VIM, HNRNPM, PSMD2, PSMD14, CSDE1, RPS5, VPS35, LSM3, PRNP, EIF3K, UBE2D3, PSMB2, CSE1L, VCP, EIF2S1, RPL3, RPL9, VDAC2, NAPSA, CCT4, SSB, RPL19, COPS5, RPS13,
RPS14, MRPS12, RPL12, VBP1, EIF4A3, VDAC3, EPRS1, RPL31, ACTR3, RPL27, ARF4, DYNLL1, SRSF3, PKM, ALDOA, RARS1, SERBP1, EIF4A2, PPP2R1A, RAB2A, POLR1G, HSPA5, ATP5F1B, EIF3I, CYCS,
HPRT1, GLRX3, KPNB1, HNRNPK, IMMT, XPO1, ATP5F1C, BHLHE40, PSMA4, TUBA1B, HINT1, RBX1, PSMB7, TPT1, COPS3, GLO1, LGALS1, PSMD4, PEBP1, MATR3, ERH, SLC25A3, BZW1, EEF2, GARS1,
GAPDH, HSPH1, YWHAB, NOP58, EIF1, ATP5PO, PRDX1, BUB3, STIP1, DARS1, GPI, SDHB, SNRPD3, DCTN2, NDUFAB1, PCMT1, NARS1, HMGB1, STRAP, MDH2, PPIA, NUCLEOLIN, ETFA, SARS1
